Organism: Homo sapiens
Source: Harmonizome
curated annotations of genes with biological processes

## peptidyl-cysteine S-nitrosylation
The covalent addition of a nitric oxide (NO) group to the sulphur (S) atom of a cysteine residue in a protein, to form peptidyl-S-nitrosyl-L-cysteine. (Gene Ontology, GO_0018119)
Genes: GAPDH, NANOS2, S100A8, S100A9

## interleukin-35-mediated signaling pathway
Genes: JAK2

## quercetin metabolic process
Genes: LCT

## beta-catenin destruction complex disassembly
Genes: SMAD7

## terpenoid biosynthetic process
The chemical reactions and pathways resulting in the formation of terpenoids, any member of a class of compounds characterized by an isoprenoid chemical structure. (Gene Ontology, GO_0016114)
Genes: FDPS

## regulation of establishment of planar polarity
Any process that modulates the rate, frequency or extent of the establishment of planar polarity, the coordinated organization of groups of cells in a tissue, such that they all orient to similar coordinates. (Gene Ontology, GO_0090175)
Genes: PKHD1, SAPCD2

## regulation of autophagosome size
Genes: ATP13A2, DNAJC16

## cholesterol catabolic process
The chemical reactions and pathways resulting in the breakdown of cholesterol, cholest-5-en-3 beta-ol, the principal sterol of vertebrates and the precursor of many steroids, including bile acids and steroid hormones. (Gene Ontology, GO_0006707)
Genes: AKR1D1, CYP27A1, CYP46A1, CYP7A1, SCARF1, SNX17

## nucleoside import across plasma membrane
Genes: SLC28A1

## maintenance of centrosome location
Any process in which a centrosome is maintained in a specific location within a cell and prevented from moving elsewhere. (Gene Ontology, GO_0051661)
Genes: AKAP9, GPSM2, SPOUT1, TBCCD1

## vestibulocochlear nerve morphogenesis
Genes: DCANP1, NEUROG1, PAX2, TIFAB

## arginine catabolic process to ornithine
Genes: ARG2, TINAGL1

## response to gonadotropin
Any process that results in a change in state or activity of a cell or an organism (in terms of movement, secretion, enzyme production, gene expression, etc.) as a result of a gonadotropin stimulus. (Gene Ontology, GO_0034698)
Genes: LHCGR, NSMF, PAX8, SLC5A5, TGFBR3, WT1

## proline catabolic process
The chemical reactions and pathways resulting in the breakdown of proline (pyrrolidine-2-carboxylic acid), a chiral, cyclic, nonessential alpha-amino acid found in peptide linkage in proteins. (Gene Ontology, GO_0006562)
Genes: ALDH4A1, DAO, PRODH, PRODH2

## activation-induced cell death of T cells
A T cell apoptotic process that occurs towards the end of the expansion phase following the initial activation of mature T cells by antigen and is triggered by T cell receptor stimulation and signals transmitted via various surface-expressed members of the TNF receptor family such as Fas ligand, Fas, and TNF and the p55 and p75 TNF receptors. (Gene Ontology, GO_0006924)
Genes: AKT1, FASN, SIVA1

## extracellular regulation of signal transduction
Any regulation of signal transduction that takes place in the extracellular region. (Gene Ontology, GO_1900115)
Genes: LRPAP1, ZNF653

## phenylpropanoid catabolic process
The chemical reactions and pathways resulting in the breakdown of aromatic derivatives of trans-cinnamic acid. (Gene Ontology, GO_0046271)
Genes: CYP2A6

## glutamate secretion
The controlled release of glutamate by a cell. The glutamate is the most abundant excitatory neurotransmitter in the nervous system. (Gene Ontology, GO_0014047)
Genes: BEST1, GIPC1, GJA1, KCNK1, KCNK2

## biotin import across plasma membrane
Genes: SLC27A1, SLC5A6

## manchette assembly
Genes: AXDND1, CCDC146, CFAP53, PFN4, SPAG17, STK33

## fibrous ring of heart morphogenesis
Genes: BMPR1A

## negative regulation of phospholipid transport
Genes: APOE

## heme oxidation
The chemical reactions and pathways resulting in the loss of electrons from one or more atoms in heme. (Gene Ontology, GO_0006788)
Genes: HMOX1, HMOX2

## striated muscle myosin thick filament assembly
The aggregation, arrangement and bonding together of proteins to form the myosin-based thick filaments of myofibrils in striated muscle. (Gene Ontology, GO_0071688)
Genes: MYH11, TCAP, TTR

## citrate transport
The directed movement of citrate, 2-hydroxy-1,2,3-propanetricarboyxlate, into, out of or within a cell, or between cells, by means of some agent such as a transporter or pore. (Gene Ontology, GO_0015746)
Genes: SFXN5, SLC13A3, SLC13A5, SLC25A1

## regulation of gastric acid secretion
Any process that modulates the rate frequency or extent of gastric secretion. Gastric secretion is the regulated release of gastric acid (hydrochloric acid) by parietal or oxyntic cells during digestion. (Gene Ontology, GO_0060453)
Genes: KCNQ1, PTGER3, SGK1, TFF2

## regulation of eye pigmentation
Any process that modulates the frequency, rate or extent of establishment of a pattern of pigment in the eye of an organism. (Gene Ontology, GO_0048073)
Genes: HPS4

## positive regulation of action potential
Any process that activates or increases the frequency, rate or extent of action potential creation, propagation or termination. This typically occurs via modulation of the activity or expression of voltage-gated ion channels. (Gene Ontology, GO_0045760)
Genes: ADRA1A, GBA1, NPS, SCN5A, TRPM4

## macrophage fusion
Genes: CD81

## siRNA transcription
Genes: TERT


Collection: GO Biological Process Annotations 2025
